Organism: Homo sapiens
Source: ChEA3 tissue library, muscle
Content: genes co-expressed with the factor in samples of this tissue

Co-expressed genes (300):
ZNF362, PROSER1, CRTC3, TCF7L2, PRDM11, SSBP3, SPPL3, DVL3, BCL9, PHC1, LSM14A, SIX5, ZNF384, PLAGL2, ZFTA, PBX2, PCBP2, RP11-384K6.6, NCOA6, ATN1, CRAMP1, NLGN3, AUTS2, HNRNPA0, ARID1A,
SLC35E2B, GNAS, RUNX1T1, SEPHS2, SALL2, HNRNPUL1, ADNP, PYGO2, ATXN7L3B, BAHD1, ATF7, PURG, USP51, MLLT1, CACFD1, TOX, ADGRL1, LARP1, UBQLN2, ZNF618, BCORL1, PSKH1, SMO, NAA60, SOX12,
TAB2, TEAD3, RAB11B, TARDBP, RFXAP, SMIM10L2B, MAZ, GLI3, NYNRIN, PCGF2, HNRNPUL2, MARK1, PATZ1, TNRC18, H3-3A, RTL8B, ASH2L, DCAF7, SPMIP4, GFOD3P, RNF44, PCBP1, UBAP2L, RTL8A, SELENON,
ZNF711, MSL1, FGF10, SF1, ZBTB45, F7, MEX3A, ZNF512B, SMG7, SLC25A29, MTA1, ZCCHC24, OR7E14P, ATXN2L, HNRNPD, LDB1, RP11-274B21.2, TCF7L1, ANKRD6, IL11RA, ZNF219, PHC1P1, YLPM1, ZCCHC3, BCL9L,
RBPMS, PDPR, CASC3, FXYD6, VANGL2, CXXC4, ZMIZ1, RP11-182J1.14, SMPDL3B, SCAF4, ST7, LRRC4C, PHF13, CRTC1, EEIG1, SKI, ZNF827, UBE2I, BRPF3, SF3A1, DGCR2, FBXL7, CPSF1, NOP53, KLHDC8B,
MACROH2A2, CPSF7, KIF26B, BRD3, EPB41L1, RTL5, MT-ND5, WBP11, HOXB3, PARP16, TAF15, SETD1A, PRRC2B, NDN, RNF26, ABCC6P1, FAM241B, GABARAP, ZNF275, CENPBD1P, SLC25A6, MRFAP1, USP42, SYNGAP1, POGZ,
MT-ND2, YY1, SLCO3A1, DRC11, SMIM10L2A, FOXRED2, ASXL3, RASL11B, ARHGAP1, SRRM2, FBRS, SERTM1, PSIP1, TTC28, PTPRD, MT-CYB, HNRNPH3, SEMA6A, ZCCHC14, KCNN2, CTDSP1, EP300, UNK, SUFU, SKOR1,
VAMP2, WDR6, FLOT2, DMRTC1B, DAB1, ZBTB12, EDNRA, SAP130, BAHCC1, MT-ND4, PHF21A, PTPRZ1, SRF, NOL4L, PRRC2A, ZNF22, KCTD15, BEX4, ISYNA1, RP11-496H1.1, NXPH2, WIZ, FAM184A, CNOT3, ENHO,
RAP2C, ZNF664, HDHD3, FGD1, HNRNPA3, ZNF764, MARCKSL1, RANBP3, ZC4H2, OR7E7P, CABLES2, ETNK2, CHERP, SULT1A2, BCL11A, POM121, PIK3R2, SERTM2, PLEKHG4B, STRN4, KHDRBS2, RTN4RL2, MDC1, TSPAN18, ACVR1B,
ZNF334, LMO4, TPM1, MRPS2, ULK4P3, ZNF629, MBD6, SEMA5B, RAI1, SDC3, PDPK1, RTL8C, AC010980.2, NREP, MT-CO3, H1-10, RP11-113C12.4, ZNF316, WASL, ZCCHC18, ZMYM3, ARL2BP, TRABD2B, CBX6, IGSF3,
ZNF521, ZSWIM9, ZNF444, ANKRD11, SMCO4, ACTMAP, PITPNA, SRCAP, CSNK1D, TRIM24, ZNF512, GCK, PPP1R13B, ATP1B2, SHC2, POM121C, DCHS1, FUS, NUDT4, CACNA2D2, RBPMS2, KHDRBS1, TEPSIN, PRICKLE1, SYN1,
CGNL1, DTX3, PHF24, CIC, SPNS1, SAMD4B, BEND3, DAAM1, RARA, ATP11A, DOK6, CELF6, FIZ1, SEPTIN5, SOSTDC1, SH3BP5, CFAP410, SLIT3, SLX1B, NUP214, DIPK1B, ZNF467, AVPR1B, CTB-158E9.2, JMJD8

Transcription factor: ZBED3 (zinc finger BED-type containing 3)
